short photoreceptor inner segment
Mus musculus (genes given as human orthologs), Harmonizome dataset MPO Gene-Phenotype Associations

decreased length of the photoreceptor region which contains the machinery of the cell (mitochondria, golgi, endoplasmic reticulum, etc) and where opsin molecules are assembled and passed to be part of the outer segment region (Mammalian Phenotype Ontology, MP_0008582)

Link: http://www.informatics.jax.org/searches/Phat.cgi?id=MP:0008582
Set type: phenotype
Association: gene-phenotype associations from phenotyping studies of knockout mice
Measurement: association by various assays depending on phenotype

Genes (15):
RPE65, LAMB2, LCA5, CLN8, CRX, OAT, PFDN5, USH2A, RPGRIP1, CRB1, STRA6, TULP1, RP1, ATP1B2, PDE6A
